# dilated cardiomyopathy 1G

Organism: Danio rerio
Source: Alliance of Genome Resources disease annotations
Evidence codes: IEA electronic annotation

A dilated cardiomyopathy that has material basis in mutation in the TTN gene on chromosome 2q31.

Associated genes (2):
- ttn.2 (titin, tandem duplicate 2): implicated via orthology, IEA based on TTN (Hsa), Ttn (Mmu)
- ttn.1 (titin, tandem duplicate 1): implicated via orthology, IEA based on TTN (Hsa), Ttn (Mmu)

Identifier: DOID:0110430
Synonyms: CMD1G
Parent terms: is a monogenic disease; is a dilated cardiomyopathy
